Organism: Pseudomonas aeruginosa PAO1
Source: Gene Ontology annotations
Aspect: biological process
Evidence codes: IBA biological aspect of ancestor; IEA electronic annotation

Genes annotated directly (2):
- selB (selenocysteine-specific elongation factor): involved in, IEA; IBA
- selA: involved in, IEA

GO term: selenocysteine incorporation
The incorporation of selenocysteine into a peptide; uses a special tRNA that recognizes the UGA codon as selenocysteine, rather than as a termination codon. Selenocysteine is synthesized from serine before its incorporation; it is not a posttranslational modification of peptidyl-cysteine.
Identifier: GO:0001514
Parent terms: is a translational readthrough
